# CADMIUM

Organism: Homo sapiens
Source: DSigDB
Evidence: text mining of abstracts

Genes named with it (143):
- TYRP1 (tyrosinase related protein 1): PMID 22981465, 20371981, 22582132, 21303554, 21303554, 20184868
- POMC (proopiomelanocortin): PMID 20620318, 20652474, 23971036, 21396343, 21396343, 24521933
- HSPA5 (heat shock protein family A (Hsp70) member 5): PMID 24836885, 22252055, 21793897, 22569276, 21809093, 21809093
- TAS2R62P (taste 2 receptor member 62, pseudogene): PMID 21565772, 21420307, 21986620, 21986620, 24562500, 24352551
- SLC17A5 (solute carrier family 17 member 5): PMID 24312853, 20206484, 21430918, 23833443, 22338927, 24670333
- ATP4A (ATPase H+/K+ transporting subunit alpha): PMID 22056071, 22056071, 22956112, 22607526, 20696494
- ASRGL1 (asparaginase and isoaspartyl peptidase 1): PMID 23706075, 24312853, 24949945, 22471227, 24020407, 22338927
- FGF23 (fibroblast growth factor 23): PMID 23999366, 23999366, 23095356, 23095356, 20299748, 20299748
- CYP2B6 (cytochrome P450 family 2 subfamily B member 6): PMID 21411224, 23146792, 20696237, 20942796, 24736522
- TSC1 (TSC complex subunit 1): PMID 23183323, 24120750, 21318022, 23948183, 23696882, 23161664
- ENO1 (enolase 1): PMID 22613180, 22613180, 22613180, 22098917, 22098917, 22098917
- EREG (epiregulin): PMID 21829690, 20219890, 20219890, 20153348, 20186393, 20186393
- SPARC (secreted protein acidic and cysteine rich): PMID 22792710, 22702812, 22151885, 20349027, 20837119, 21035574
- CYGB (cytoglobin): PMID 21362169, 23497268, 23063078, 23052576, 24269906, 21396343
- SLC39A8 (solute carrier family 39 member 8): PMID 21658371, 21658371, 24989470, 24989470, 21930242, 24989469
- LDHA (lactate dehydrogenase A): PMID 24874008, 22677345, 23975712, 24082743, 21467742, 20206484
- PARP3 (poly(ADP-ribose) polymerase family member 3): PMID 22639604, 23021314, 23759098, 24843126, 23590825
- CBX8 (chromobox 8): PMID 23926095, 19765857, 20618956, 24313707, 22448262, 21789533
- TRAPPC9 (trafficking protein particle complex subunit 9): PMID 24927499, 21093366, 22329500, 22494961, 22024094, 21802706
- SLC25A16 (solute carrier family 25 member 16): PMID 22227700, 23781509, 21532192, 20031255, 19898864
- SLC7A1 (solute carrier family 7 member 1): PMID 22560985, 20653289, 20470898, 21625926, 23359063, 21416111
- PARN (poly(A)-specific ribonuclease): PMID 23589260, 23250346, 21870765, 24338052, 24865386
- APEX1 (apurinic/apyrimidinic endodeoxyribonuclease 1): PMID 20446007, 21145593, 22285914, 24344393, 21442247, 21780607
- SETD2 (SET domain containing 2, histone lysine methyltransferase): PMID 24140799, 20538354, 21984483, 24824807, 23161664
- ST6GALNAC4 (ST6 N-acetylgalactosaminide alpha-2,6-sialyltransferase 4): PMID 23368511, 22553113, 23463649, 24463198, 20393599
- MAPK3 (mitogen-activated protein kinase 3): PMID 22011313, 24219321, 20232314, 22142850, 21933187, 22314386
- AHR (aryl hydrocarbon receptor): PMID 24681118, 24055988, 20067845, 23135549, 22127542, 24614234
- ISYNA1 (inositol-3-phosphate synthase 1): PMID 24839000, 22898625, 20107868, 21819444, 23625729, 21620867
- NR3C1 (nuclear receptor subfamily 3 group C member 1): PMID 23458687, 21949013, 24269906, 22957049, 24952260
- SOD1 (superoxide dismutase 1): PMID 21625926, 21145593, 21529942, 20044031, 20394811, 22075049
- CYCS (cytochrome c, somatic): PMID 23220065, 24144892, 21664405, 20971492, 21598424, 23603105
- IL6 (interleukin 6): PMID 23127559, 24361699, 21333594, 21333594, 23764358, 22142850
- BCL2 (BCL2 apoptosis regulator): PMID 24419708, 24291087, 22728207, 23880342, 24839000, 24100270
- MPO (myeloperoxidase): PMID 21416111, 22989857, 21479540, 20439133, 23483045, 22303668
- ESR1 (estrogen receptor 1): PMID 21473385, 20151473, 22422990, 22970719, 23797980, 24376830
- MTNR1B (melatonin receptor 1B): PMID 22387671, 20711930, 24780229, 20025959, 24067728, 23564035
- PTH (parathyroid hormone): PMID 23497059, 23095356, 22031662, 22708652, 22708652, 20299748
- IGLL2P (immunoglobulin lambda like polypeptide 2, pseudogene): PMID 21835726, 23532338, 24742397, 24824961, 23457607
- CYLD (CYLD lysine 63 deubiquitinase): PMID 22261660, 22868210, 21456159, 22812446, 20092250, 24560281
- HSPA4 (heat shock protein family A (Hsp70) member 4): PMID 21681399, 24530726, 22750549, 23402923, 19496024, 23053610
- HSPD1 (heat shock protein family D (Hsp60) member 1): PMID 23222903, 21136600, 21799275, 21799275, 20496120, 22777893
- F3 (coagulation factor III, tissue factor): PMID 21349348, 21473652, 21371606, 21667247, 21421027, 23416510
- HEBP1 (heme binding protein 1): PMID 19933842, 21843808, 21172416, 24440467, 21787725, 23174481
- EPHB2 (EPH receptor B2): PMID 22595573, 24219321, 19369054, 23876460, 21425301, 24824807
- ACHE (acetylcholinesterase (Yt blood group)): PMID 24504746, 19946682, 24065572, 21960039, 20401786, 21215426
- SCD (stearoyl-CoA desaturase): PMID 22762790, 21911041, 21287161, 23534466, 21831345, 19188051
- ATP1B1 (ATPase Na+/K+ transporting subunit beta 1): PMID 21457363, 20840506, 20823253, 23344939, 21482221, 22123790
- POLD4 (DNA polymerase delta 4, accessory subunit): PMID 21215118, 19757093, 20232314, 21933187, 24909373, 22356713
- OPTN (optineurin): PMID 23124188, 23000194, 22142850, 22446825, 21842098, 20105457
- FEZF1 (FEZ family zinc finger 1): PMID 21684241, 22230729, 24588385, 21723586, 25062082
- SRM (spermidine synthase): PMID 24148367, 23479125, 24411695, 23343988, 22736211
- GPX1 (glutathione peroxidase 1): PMID 23325536, 20693332, 22090148, 20372978, 23143039, 21435721
- LRP2 (LDL receptor related protein 2): PMID 20471461, 21252524, 24093454, 20576581, 20204475
- BRD2 (bromodomain containing 2): PMID 18990371, 21778284, 20810355, 20455018, 24152845, 24492640
- TBX1 (T-box transcription factor 1): PMID 20162200, 24176370, 23190555, 21689680, 22359148
- CDT1 (chromatin licensing and DNA replication factor 1): PMID 21911041, 22914987, 22314386, 21436125, 21436125, 20627496
- HBB (hemoglobin subunit beta): PMID 21318357, 20619443, 24971744, 23238610, 21601843, 23314869
- PRDX2 (peroxiredoxin 2): PMID 23953027, 22151885, 24014874, 22995398, 25038590, 24381569
- PAH (phenylalanine hydroxylase): PMID 21367520, 20859820, 23488013, 24995638, 19903567, 21865025
- REXO1L1P (REXO1 like 1, pseudogene): PMID 20821435, 19969403, 22033351, 22773332, 21108143, 22624971
- POTEF (POTE ankyrin domain family member F): PMID 23368511, 22553113, 22553113, 20719421, 24532171, 23828170
- AATF (apoptosis antagonizing transcription factor): PMID 21514019, 22991071, 22991071, 23321365, 21308189
- SLC40A1 (solute carrier family 40 member 1): PMID 20688958, 23225856, 19843304, 23974911, 24843126, 23353815
- SLC26A1 (solute carrier family 26 member 1): PMID 21172416, 24884748, 22283708, 25079279, 23872045, 22008531
- SLC25A20 (solute carrier family 25 member 20): PMID 21972564, 22792710, 20976337, 21517003, 22149723, 23035443
- GSTK1 (glutathione S-transferase kappa 1): PMID 22257444, 22173614, 19744577, 24342000, 24190491, 23907727
- HSPB2 (heat shock protein family B (small) member 2): PMID 21867773, 24412756, 22777893, 24297481, 24297481, 21268091
- MINDY3 (MINDY lysine 48 deubiquitinase 3): PMID 20462499, 23741813, 23430768, 23883612, 20307561, 19842014
- PRL (prolactin): PMID 21263744, 19894126, 20197452, 24236210, 20455018, 23085516
- F9 (coagulation factor IX): PMID 19937111, 20019094, 19938001, 19938001, 22160131, 22160131
- CFB (complement factor B): PMID 24520738, 24718500, 23937227, 24844225, 23811783, 24077231
- TPM3 (tropomyosin 3): PMID 22981465, 22760644, 22760644, 20329713, 22391096, 20184868
- ATP8A2 (ATPase phospholipid transporting 8A2): PMID 21670506, 20844261, 23838188, 20444207, 21620997, 23975712
- SLC39A14 (solute carrier family 39 member 14): PMID 22534978, 22318508, 25007852, 23038010, 24514587, 23353815
- HERC2 (HECT and RLD domain containing E3 ubiquitin protein ligase 2): PMID 20886084, 20886084, 20221439, 20238111, 23880315, 23747547
- REG3A (regenerating family member 3 alpha): PMID 23147562, 23479318, 21476888, 19161232, 24936443
- CYP2C8 (cytochrome P450 family 2 subfamily C member 8): PMID 21712065, 21411224, 21051534, 21051534, 23146792, 20399842
- HSD17B6 (hydroxysteroid 17-beta dehydrogenase 6): PMID 22912532, 21071046, 19652923, 24971995, 22843071
- HPD (4-hydroxyphenylpyruvate dioxygenase): PMID 21697258, 22548273, 23830461, 21762786, 24184569, 23124222
- CD2 (CD2 molecule): PMID 24555377, 23914530, 24736449, 24619145, 20426272, 20672415
- CHMP2B (charged multivesicular body protein 2B): PMID 20541816, 21455662, 21172401, 22736759, 22534978, 21871556
- TRAP1 (TNF receptor associated protein 1): PMID 22030410, 22698717, 22133653, 23643947, 22567723, 20138231
- GGT2P (gamma-glutamyltransferase 2, pseudogene): PMID 24724002, 23904328, 21360925, 21858388, 23961183
- FGD1 (FYVE, RhoGEF and PH domain containing 1): PMID 22349403, 22507840, 22101063, 22540645, 23225965, 22314995
- LNPEP (leucyl and cystinyl aminopeptidase): PMID 22179144, 23143823, 23603692, 22155426, 23104735, 21476888
- MTOR (mechanistic target of rapamycin kinase): PMID 22540653, 23297824, 23066399, 21933187, 21544200, 22785534
- HSD11B2 (hydroxysteroid 11-beta dehydrogenase 2): PMID 20624455, 20624455, 23966319, 23966319, 23966319
- PLAU (plasminogen activator, urokinase): PMID 24161693, 22661707, 24834720, 20729203, 21809093, 24057571
- DNMT1 (DNA methyltransferase 1): PMID 23948183, 22112500, 22112500, 22382075, 22382075
- PRDX1 (peroxiredoxin 1): PMID 22102027, 22102027, 23851056, 23174481, 24786710, 23356510
- TNF (tumor necrosis factor): PMID 20498035, 21627960, 22457795, 24909688, 23053610, 21788204
- RNASEH2A (ribonuclease H2 subunit A): PMID 22041583, 24015267, 20219890, 22238322, 23080431, 21809093
- CASP8 (caspase 8): PMID 23954723, 23954723, 22457795, 21796402, 21136600, 21831345
- TP53 (tumor protein p53): PMID 25101185, 20092276, 23095357, 22768170, 19969403, 23220759
- MSH2 (mutS homolog 2): PMID 20696460, 22112500, 23143036, 22382075, 24046522, 24046522
- AKR1B1 (aldo-keto reductase family 1 member B): PMID 23858299, 21843809, 21287658, 25014244, 20496120, 25062082
- PLXNA3 (plexin A3): PMID 21873634, 22354564, 23143809, 22112926, 23990258, 23513694
- INS (insulin): PMID 23261793, 23466887, 22268556, 22827700, 23603741, 19997867
- GINS1 (GINS complex subunit 1): PMID 24130894, 24100270, 23421204, 24095957, 24595737, 23828170
- MYC (MYC proto-oncogene, bHLH transcription factor): PMID 21181359, 20219890, 23080431, 20478370, 20455852, 23941782
- CASP3 (caspase 3): PMID 24349509, 22209727, 22621159, 23838188, 24419708, 23954723
- ABCA1 (ATP binding cassette subfamily A member 1): PMID 22621159, 21215118, 23430734, 23460926, 20525538, 23278806
- JUP (junction plakoglobin): PMID 20084635, 22278668, 23052578, 23246027, 22588482, 23743654
- RHO (rhodopsin): PMID 24959985, 24482418, 23093062, 20335610, 23680456
- TXN (thioredoxin): PMID 21774326, 22284727, 20512401, 23356510, 22961094, 20496120
- CASP9 (caspase 9): PMID 23958785, 24419708, 22692000, 22132153, 21831345, 20145152
- ALB (albumin): PMID 21787729, 22353377, 23454399, 23774576, 24522399, 22027495
- AMACR (alpha-methylacyl-CoA racemase): PMID 24190491, 24875863, 22880063, 23747547, 22885795, 23643947
- TRAF3 (TNF receptor associated factor 3): PMID 19496024, 20089296, 21360924, 22777893, 23828170, 24297481
- SNRPB (small nuclear ribonucleoprotein polypeptides B and B1): PMID 23131622, 24946589, 20382468, 21592658, 22324152
- CDKN2A (cyclin dependent kinase inhibitor 2A): PMID 23948183, 23213974, 22382075, 22382075, 23811327
- GCLM (glutamate-cysteine ligase modifier subunit): PMID 22522179, 21972493, 24834720, 19919618, 19879314, 22677785
- SLC30A10 (solute carrier family 30 member 10): PMID 21756885, 21883094, 23912858, 19843304, 23038010, 23811327
- DDR2 (discoidin domain receptor tyrosine kinase 2): PMID 21324536, 22636781, 21723911, 24532171, 22039149
- CYBB (cytochrome b-245 beta chain): PMID 21146136, 21787725, 24093454, 20512401, 23874620
- VEGFA (vascular endothelial growth factor A): PMID 21858600, 20580663, 21984483, 21425301, 23213974
- AURKB (aurora kinase B): PMID 20224890, 23819268, 24710492, 22019892, 21881231, 24463198
- CDCA7L (cell division cycle associated 7 like): PMID 22268161, 24274146, 22280476, 24598728, 23499788
- KRIT1 (KRIT1 ankyrin repeat containing): PMID 19931122, 24144892, 23463649, 24463198, 23985538, 23948867
- PCNA (proliferating cell nuclear antigen): PMID 23086609, 19931122, 20933284, 24236210, 20054826, 21605009
- KRT8 (keratin 8): PMID 22457795, 20625746, 20625746, 24057571, 24057571
- SERPINA1 (serpin family A member 1): PMID 22291700, 21787653, 23896426, 22401947, 22401947
- TUBE1 (tubulin epsilon 1): PMID 19735939, 23765032, 21796402, 22472887, 24239783, 24977206
- NDUFA5 (NADH:ubiquinone oxidoreductase subunit A5): PMID 23722603, 19834638, 21802601, 21117708, 20562311
- YWHAG (tyrosine 3-monooxygenase/tryptophan 5-monooxygenase activation protein gamma): PMID 21548089, 20857205, 24977206, 22785534, 25062082
- DDT (D-dopachrome tautomerase): PMID 22225822, 22081424, 23640388, 22014893, 21541848
- HMOX1 (heme oxygenase 1): PMID 24067728, 21722412, 21722412, 20197452, 23851056, 23851056
- DECR1 (2,4-dienoyl-CoA reductase 1): PMID 19685183, 21108143, 20828869, 19944673, 21146136, 20052507
- DSTN (destrin, actin depolymerizing factor): PMID 23368511, 22553113, 24077948, 24077948, 22961094
- UBL4A (ubiquitin like 4A): PMID 22824502, 21625860, 19652923, 24095957, 21933223, 24915613
- ABCC2 (ATP binding cassette subfamily C member 2): PMID 21266201, 21266201, 22914987, 21147257, 20627496, 21424617
- UBE2D1 (ubiquitin conjugating enzyme E2 D1): PMID 24212999, 24212999, 24212999, 21467746, 21467746, 21467746
- MTF1 (metal regulatory transcription factor 1): PMID 24413216, 22484022, 23012419, 19913599, 19913599, 21303554
- CEACAM1 (CEA cell adhesion molecule 1): PMID 22209727, 23247522, 22031662, 22708652, 20570719
- SOD2 (superoxide dismutase 2): PMID 23256452, 20818482, 21069346, 22884995, 24291162
- CROT (carnitine O-octanoyltransferase): PMID 23467118, 21047385, 24875863, 22880063, 23228371
- CEBPZ (CCAAT enhancer binding protein zeta): PMID 22252055, 21793897, 22569276, 20459685, 20459685, 21908765
- WDTC1 (WD and tetratricopeptide repeats 1): PMID 21620997, 20036780, 20538354, 24572072, 20843565
- EGFR (epidermal growth factor receptor): PMID 23297824, 23948867, 21605009, 23376140, 23673518
- KRT6B (keratin 6B): PMID 21869984, 20060148, 22908627, 23246727, 23292199, 23089064
- ROS1 (ROS proto-oncogene 1, receptor tyrosine kinase): PMID 23961213, 20653289, 20844261, 23603941, 20537735, 22854745
- MMP9 (matrix metallopeptidase 9): PMID 22626610, 22626610, 19925785, 24594866, 21924884, 20826145
- CDH2 (cadherin 2): PMID 24480437, 19865819, 23080431, 22401168, 23876460, 20459685
